microRNA set: GO0006665 sphingolipid metabolic process
Species: Mus musculus
Database: miEAA, miRWalk GO mature

microRNAs (14):
- mmu-let-7b-5p
- mmu-miR-124-3p
- mmu-miR-149-5p
- mmu-miR-15a-5p
- mmu-miR-17-5p
- mmu-miR-181a-5p
- mmu-miR-190a-5p
- mmu-miR-24-3p
- mmu-miR-26a-5p
- mmu-miR-30e-5p
- mmu-miR-340-5p
- mmu-miR-34b-5p
- mmu-miR-451a
- mmu-miR-9-5p
